3-hydroxyacyl-CoA dehydrogenase activity (GO:0003857)
Mus musculus, miEAA, GO Annotations indirect mature

microRNAs (19):
mmu-miR-17-5p mmu-miR-324-3p mmu-miR-329-3p mmu-miR-362-3p mmu-miR-376c-3p mmu-miR-466d-5p mmu-miR-466f-3p mmu-miR-466i-3p mmu-miR-466i-5p mmu-miR-466k mmu-miR-466l-5p mmu-miR-466n-5p mmu-miR-467f mmu-miR-669a-5p mmu-miR-669f-3p mmu-miR-669f-5p mmu-miR-669l-5p mmu-miR-669p-5p mmu-miR-7b-5p
